Gene set: GOBP_EPITHELIAL_CELL_PROLIFERATION
Species: Homo sapiens
Database: MSigDB 2026.2.Hs, GO biological process
Description: epithelial cell proliferation
Exact source: GO:0050673

Members (354):
MIR222 IL10 PROK2 ZNF580 STXBP4 FOXE3 CASK NME2 MYC TGFBR3 OR51E2 MIR22 TGM1 LAMC1 SIX1 NRBP1 SDR16C5 MEF2C TEK NRARP BMP6 ATP5F1A EGFR CXCR3 TACR1
IL12A ECM1 VEGFC PDCD10 PROK1 GPR15LG WNT16 IL12B ALOX5 PAX2 CCL26 DAB2 ZFP36L1 TNFAIP3 SRSF6 GATA6 CD34 SOX9 CNMD MIR16-1 MIR152 APELA PIK3CD TBX2 CDKN2B
TACSTD2 IL26 LOXL2 CEBPB HMGB1 HTR2B MIR34A PRKD1 MARVELD3 IL17RA TINF2 HIF1A MIR424 JUND MIR20B VEGFB PTN MDK IL6 LRG1 EREG SGPP2 MIR2355 MCC TIE1
MIR10A THBS1 PLXNB3 SNAI2 COL4A3 DSC1 AQP11 ITGA4 PKHD1 IL17A CCL2 KIT GDF5 ERRFI1 GATA3 SAAL1 PTPRK MIR30B GPBAR1 MIR15A SFRP1 TGFB2 FGL1 GHSR TGFA
TNF CARTPT MIR497 DEAF1 SCAND3 TBX1 BMPR2 NRP1 SCN5A YAP1 ARNT MIR342 HMGB2 APLNR PRL PRKCA AGGF1 NF1 FGF2 CDC42 MIR133B CCL24 SP1 B2M NUPR1
VASH1 EPGN FLT1 ACVRL1 APOH HMOX1 DLG1 ANG SIRT1 PLCG1 CDH13 SFRP2 NR4A3 NRP2 GPX1 MIR101-1 JCAD DLL4 STAT5A SULF1 ITGB3 MIR181C RICTOR NR2F2 RETNLB
SLC39A9 CAV1 BMP5 FAP BAD CEACAM1 BTK BGLAP LAMB1 PDPK1 C6orf89 XBP1 KLF9 WNT7A MMP12 LACRT EGFL7 EDNRB MIR26A1 RREB1 REG3G CCR3 C5AR1 MIR494 MMRN2
MTSS1 FGF7 MED1 NR1D1 ERBB2 KRT2 FGFBP1 MYDGF MIR29B1 NRAS MMP14 MIR27B NR4A1 NOX5 ZFP36 TMIGD1 PRKX CCN3 KRIT1 MIR10B TRAF3IP2 MIR23A EGF FGFR2 MIR29A
CCL11 FLT4 SYNJ2BP MIR125B1 OVOL3 F3 MIR135B ERN1 CYBA MIR483 AREG DAB2IP PPARG MIR24-1 IGF1 JAML ATP5IF1 GATA2 MIR146A PEX2 APLN RPS6KA1 RUNX3 ZNF304 THAP1
SOX11 FBXW7 SPARC ENG RTN4 UHRF1 MIR15B EPHA2 ROBO1 KRT4 ZNF703 MIR129-1 ID2 IL17RB CXCL12 PRKD2 MAGED1 ODAM ERBB3 SERPINB1 CLEC12B HAS2 SEMA5A HRAS MAP2K5
CDK6 FGF10 MIRLET7B OSR2 NFKBIZ CDC73 WNT5A CAV2 PPP1R16B MIR329-1 MIR149 ERBB4 MIR132 CLDN18 MIR492 NKX6-1 AKT1 KLK8 MIR27A NLRC3 NOTCH2 AKT3 GDF2 RGCC FERMT1
PTPRN EPPK1 BTBD10 NME1 BRCA2 TNMD APOE TGFB1 CLDN1 RPTOR AGTR1 ISL1 MIR30E FABP7 CDH3 MIR495 MIR361 FGFR1 IHH MIR503 OSR1 AIMP1 KDR NUS1 MIR29C
RAP1GAP FZD7 MIR126 NKX3-1 TGFBR1 MIR21 NGFR TCF7L2 DUSP10 VASH2 BMPER PDGFB VDR IL25 NODAL HPN MIR410 THBS4 NFIB CDKN1C OVOL2 MIR499A ITGB1BP1 GHRL GRN
CALCA MIR205 PDCD6 NOD2 SCG2 PRKDC CFLAR MIR193A VEGFA NEAT1 STAT1 PDCL3 PTPRM SIX4 PROX1 REG3A MIR487B BMP4 EMC10 MIR130A TNFSF12 CFAP100 MIR98 LEP EXTL3
ATOH8 SIRT6 EGR3 ADAM17
